Gene list: Juvenile myoclonic epilepsy
Species: Homo sapiens
Database: Enrichr library Rare Diseases AutoRIF ARCHS4 Predictions
Set type: genes associated with a disease
Resource: https://amp.pharm.mssm.edu/geneshot/

Genes (200):
ABCA2, ABR, ACAP3, ADAM11, ADGRB2, AGAP2, AK5, APBB1, APLP1, ASPNAT, ATP1A3, ATP2B2, ATP2B3, ATP6V0A1, B3GAT1, BRSK1, BSN, CA11, CABP1, CADM3, CALM1, CALM3, CAMK2A, CAMK2B, CAMK2N1,
CAMKK2, CAMTA2, CASKIN1, CBX7, CCK, CDK5R2, CEND1, CHD5, CHN1, CHRM1, CLIP3, CLSTN3, CNTNAP1, CPLX1, CPLX2, CPNE6, CRTC1, DGKZ, DIRAS1, DIRAS2, DLG4, DLGAP1, DLGAP3, DNAJB2, DNAJC6,
DNM1, DNM3, DOCK3, EPB41L1, EPB41L3, FAIM2, FAM131B, FAM163B, FBXL16, GABBR1, GABRA1, GABRD, GAS7, GDI1, GNAO1, GPRC5B, GRIN1, GRIN2A, HAPLN4, HCN2, HPCA, HPCAL4, IDS, IGSF8, IQSEC1,
IQSEC3, ITPK1, JPH3, KCNA2, KCNC1, KCNC3, KCNH3, KCNJ4, KCNJ9, KCNQ2, KCNS1, KCNT1, KIAA0513, KIF1A, KIF3C, KIF5A, KNDC1, LGI3, LMTK1, LMTK3, LYNX1, MAP1A, MAP3K10, MAPK8IP1, MAPK8IP2,
MAPK8IP3, MAPRE3, MAPT, MBP, MCF2L, MTURN, NAPB, NCDN, NCS1, NDRG2, NDRG4, NFASC, NGEF, NPTX1, NPTXR, NRGN, NRXN2, NXPH3, OLFM1, PACSIN1, PAQR6, PCDHGC5, PDZD4, PEX5L, PHF24,
PHYHIP, PI4KA, PIP5K1C, PKD1, PLEKHB1, PNMA8B, PPFIA4, PPP2R2C, PPP2R5B, PPP3R1, PRKAR1B, PRKCE, PRRT2, PSD, RAB3A, RAB6B, RAP1GAP, RAPGEF4, RASGRF1, RIMS3, RP5-1187M17.10, RPH3A, RUNDC3A, SCAMP5, SCD5,
SCN1B, SCN2A, SCN2B, SEPTIN4, SEPTIN5, SIRPA, SLC12A5, SLC17A7, SLC1A2, SLC22A17, SLC25A23, SLC6A1, SLC6A17, SLC6A7, SLC8A2, SNAP25, SNAP91, SNCB, SNPH, SPRYD3, SPTAN1, SPTBN4, SRCIN1, STMN3, STX1A,
STX1B, STXBP1, SULT4A1, SV2B, SYN1, SYN2, SYNGR1, SYP, SYT1, TEF, THRA, TMEM151B, TMEM59L, TMOD2, TOLLIP, TOM1L2, TPPP, TUBB4A, UNC13A, UNC5A, VAMP2, VSNL1, WBP2, YWHAH, ZNF365
